Organism: Saccharomyces cerevisiae S288C
Source: Gene Ontology annotations
Aspect: biological process
Evidence codes: IEA electronic annotation; IMP mutant phenotype

Genes annotated directly (4):
- PTC6 (type 2C protein phosphatase PTC6): involved in, IEA
- TPK1 (cAMP-dependent protein kinase catalytic subunit TPK1): involved in, IMP PMID:15016820
- HOG1 (mitogen-activated protein kinase HOG1): involved in, IMP (part of cellular response to osmotic stress) PMID:16874103
- ATG8 (ubiquitin-like protein ATG8): involved in, IMP PMID:19398890

Further genes annotated to more specific terms (41):
ATG11 ATG17 ATG23 BRE5 CDC14 CDC55 CHO1 CLG1 CTR9 EPL1 ESA1 FAR11 KSP1 PAF1 PBP1 PBS2 PCL1 PCL5 PHO80 PHO85 PIK1 PKP1 PKP2 PPG1 PPH21
PPH22 RPD3 RTC1 RTS1 SIC1 SNF1 TAG1 TOR1 TOR2 TRS33 UBP3 UPF3 VPS51 VPS52 XRN1 YVH1

GO term: regulation of macroautophagy
Any process that modulates the frequency, rate or extent of macroautophagy.
Identifier: GO:0016241
Synonyms: regulation of starvation-induced autophagy
Parent terms: is a regulation of autophagy
Regulates: regulates macroautophagy
Child terms with annotated genes: positive regulation of macroautophagy (24); negative regulation of macroautophagy (15); regulation of mitophagy (9)
